YD15
Homo sapiens, Harmonizome dataset CCLE Cell Line Gene Mutation Profiles

cell line derived from salivary_gland (Cancer Cell Line Encyclopedia)

Set type: cell line
Association: gene-cell line associations by mutation of gene in cell line
Measurement: gene mutation by hybrid capture sequencing

Genes (126):
ABCC4 ADAM28 ADAMTS20 ADGRG4 AKAP12 ALPK2 AMZ2 ANAPC5 ARHGAP29 ARHGEF12 ATRX AURKC AXIN2 CACNB2 CAMK1G CASP1 CD44 CDK11B CDK9 CEP43 CHD8 CHRNA5 CLTCL1 CSMD3 CTNNB1
CYB5R4 DACH1 DST EHBP1 EML4 EP300 EPHA6 ETV1 FANCD2 FANCF FASN FGFR3 FGFR4 FLI1 FLT1 FLT4 FMN2 FN1 FOS FOXP1 GPC3 GRIA3 GUCY2C HIF1A HNF1A
IL1R1 ILK ING1 INSR ITGAV ITPR2 KALRN KAT6B KLK7 KMT2A KMT2C LAMA1 LETM2 LRP1 LRRC7 MAP3K14 MAP4K5 MCL1 MGA MINK1 MMP2 MPPED2 MYH1 MYLK MYO3A
NAV3 NCAM1 NCOA3 NF1 NFIA NOTCH3 NPM1 NPR1 NPRL2 NR1H2 NSD2 NUP214 PAK2 PAPPA PAX3 PDE4DIP PDK4 PHF3 PLCG2 PPP1R3A PRDM16 PRKDC RANBP17 RAPGEF2 RASGRF1
RBPJ RECQL4 ROBO2 ROS1 RPS6KA5 RPS6KL1 SIRT1 SLK SMARCA4 STK31 TAB2 TAF1 TEC TG TMEM123 TMPO TNFRSF13B TNK2 TOX TP53 TP63 TRIM36 TTN UNC79 VEGFC
ZFYVE9
